Set: lmna
Organism: Homo sapiens
Source: Harmonizome dataset GeneRIF Biological Term Annotations
Set type: biological term
Association: gene-biological term associations from literature-supported statements describing functions of genes
Measurement: association by literature curation
lamin A/C. The nuclear lamina consists of a two-dimensional matrix of proteins located next to the inner nuclear membrane. The lamin family of proteins make up the matrix and are highly conserved in evolution. During mitosis, the lamina matrix is reversibly disassembled as the lamin proteins are phosphorylated. Lamin proteins are thought to be involved in nuclear stability, chromatin structure and gene expression. Vertebrate lamins consist of two types, A and B. Alternative splicing results in multiple transcript variants. Mutations in this gene lead to several diseases: Emery-Dreifuss muscular dystrophy, familial partial lipodystrophy, limb girdle muscular dystrophy, dilated cardiomyopathy, Charcot-Marie-Tooth disease, and Hutchinson-Gilford progeria syndrome. [provided by RefSeq, Apr 2012] (NCBI Entrez Gene Database, 4000)

Genes (18):
- LBR (lamin B receptor)
- ZMPSTE24 (zinc metallopeptidase STE24)
- SYNE2 (spectrin repeat containing nuclear envelope protein 2)
- LAMA1 (laminin subunit alpha 1)
- LITAF (lipopolysaccharide induced TNF factor)
- CRABP2 (cellular retinoic acid binding protein 2)
- EMD (emerin)
- AKT1 (AKT serine/threonine kinase 1)
- DUSP4 (dual specificity phosphatase 4)
- RAB7A (RAB7A, member RAS oncogene family)
- MTMR2 (myotubularin related protein 2)
- MAPK14 (mitogen-activated protein kinase 14)
- LMNA (lamin A/C)
- PLN (phospholamban)
- RARB (retinoic acid receptor beta)
- SUN1 (Sad1 and UNC84 domain containing 1)
- SERPINA13P (serpin family A member 13, pseudogene)
- AR (androgen receptor)
